Organism: Homo sapiens
Source: Enrichr library GTEx Aging Signatures 2021
Set type: genes differentially expressed between older and younger samples
Resource: https://gtexportal.org/

Up-regulated or higher (250):
LOC441204, IL17B, CROCC2, LINC01267, ST8SIA2, LOC105370854, ABCG2, LOC101060021, LINC02099, FGFBP2, LINC01451, NWD1, CERKL, PAK6-AS1, ACTC1, GREM2, LOC101929470, PYHIN1, ADCY8, RHBDL1, SLC16A6, CCDC63, SUSD4, DNAH11, BTNL8,
SFRP2, MIR34AHG, MDFI, HSD52, GDF15, PTGIR, OR10AD1, CHI3L1, PURPL, SAA4, COL20A1, KLHL4, LOC400499, GPC3, COL19A1, LRRC4C, MYL4, LINC00589, ANGPT4, ZNF603P, COMP, MYMX, FCRLA, SPAG17, LIPJ,
CPXM1, TAC3, MYO16-AS1, PVALB, HRH3, GDA, SOX3, CCL8, CCN1, FST, NFIA-AS2, LNCTAM34A, MYH3, XDH, KY, LINC01497, LOC101928988, CAPN8, BDKRB1, TM4SF19-AS1, ABCA13, FDXR, DRAIC, NOXA1, NOTUM,
KRT80, PNMA8A, LOC105375519, DMBT1, RPSAP44, FAM182A, THY1, TPPP3, PNPLA3, MPZL2, CDHR4, MROH5, LOC105371730, CHGB, PRKG2, IGF2-AS, PTCHD4, SLC47A2, KRT16P6, SLC1A7, LINC00163, CASP12, EPB41L3, AREG, C19orf81,
CDKN2A, CCDC8, LOC105371022, CYP1B1, RFX8, C2, BBC3, MUSK, CPA6, LOC100533729, SCAT8, PHOSPHO1, DRD4, NUP62CL, CYP26B1, LTK, OSTN, PRUNE2, BDKRB2, USP6, FEZF1-AS1, LOC101927793, GDF6, LINC02502, SSC5D,
FRMD1, FREM2, PLAC1, TNNT2, LINC01503, FAM225B, VCAM1, LOC105373244, LUM, MIR133A1HG, SAA3P, PCDHB17P, SLC44A5, CAPN11, MAFTRR, LINC01426, LRTM1, PICART1, NPIPB6, UNC13C, TNC, ELAVL2, DNAJC5B, PRPH, CTHRC1,
COL25A1, SEMA3A, MYBPH, ADGRG4, ANKRD1, ADAMTS16, ADH4, ABCB5, GUCY1B2, C7, ROBO2, SLC6A10P, PICSAR, LINC01993, PRSS46P, GXYLT2, KIAA0087, MYH8, LINC02749, MED12L, PLCE1-AS1, PCDH20, LINC02875, BRINP3, ERBB3,
DUXAP8, LINC02408, LMO3, MYMK, RADX, TM4SF19, LINC01479, ERFE, OR52N4, NHLH2, SPATA18, LINC02817, PTGFR, TEKT3, ALDH3A1, TEX41, SCN5A, CALCB, GDNF, FOXI2, LOC105369306, SCAND3, LINC00629, EDA2R, IL1RAPL1,
FER1L6, RIN1, LOC100507403, SP5, COL11A1, PCLO, C1orf105, PRR32, IL31RA, TAL2, C6, TACR1, EFCAB7, LINC02119, ANKRD26P3, PPIAP39, LINC01550, UTS2R, NME9, FAM184B, TMEM119, BEX2, CP, KCNJ16, ARHGAP36,
GSTM5, CHAD, GALNTL6, PSD2, LINC02110, CCL3, KRT81, CUX2, RN7SKP276, NGFR, ALX4, SAA2, CATSPERT, LINC01124, SAA1, MS4A8, LOC107986163, ADAM12, IL6, LHX9, FGF13-AS1, MAGEC3, IL21R, RIPPLY1, GPR156

Down-regulated or lower (250):
MSMB SPHKAP NEU4 FABP7 FA2H GAS2L2 KRT6B IL2RA ECEL1 NEDD4 PRKAG2 ITGA8 BCL2L14 PNPLA1 REP15 OR7E29P FIGLA LOC100421093 FADS1 TGM7 IBSP ZNF747-DT ADAD2 SPMIP5 RMST
PAQR9-AS1 LINC00607 FOXQ1 TUBAL3 SOD2 EDN3 KRT78 MTFP1 FKBP5 LOC100507384 TLCD3B LINC00664 RHOU SHISAL2A DAGLA OPRD1 RPS7P4 STXBP5L DIO2 FCN3 BICDL2 ATP4B STAC2 SYT13 ADGRF1
SIK1 PIGR RASEF CCT5P1 SERPINA5 KBTBD8 H2AC18 LINC00545 H2BC11 KBTBD11-OT1 IVL VHRT CYP4F11 CMTM5 UBE2QL1 SLC13A5 KRT19 SMIM24 LINC00520 ABRA PTTG2 SERPINA3 GSTA1 SLC25A33 LINC02140
MYL3 IRX3 TMC5 RN7SL505P H2BC8 CCK MATCAP2 SH3GL3 E2F3 MRLN CBS EML6 GPR62 FAM171A1 CLEC4F FOXJ1 PLIN5 TGM3 ATP6V0A4 PSMD8P1 UGT8 SH2D1B EPCAM CNTF MAP1LC3C
DDN VWA5B1 TG HSD17B6 VSIG10L MYORG SETSIP KIF5C EHF MYH6 CENPN RPL27P5 KLF4P1 ACTA1 CXCL17 H3C6 TMEM132B CA9 KLK3 TMPRSS2 MT1A DNAJC28 MAFB RAB5IF LGI3
PLS1 BARX2 ACSL1 CASTOR2 LOC101927745 TUBA1C LINC00691 IL1R2 MMP7 LINC00370 H2AC8 ALDH3B2 FAM181A SERPINC1 SPRR2A OR7E46P RNASE2 TAFA5 LOC102724594 LINC02160 RN7SL131P MIR122HG BHMT2 RPSAP11 CLEC2L
LOC100506405 MTRNR2L3 PITPNM1 ACTR3C TSPAN5 AGR3 TOGARAM2 CYP4F22 NETO2 SLC38A1 PERM1 MYLK4 PAQR9 SNCB RPL14P6 C19orf73 SRXN1 TPM3 FZD9 CFAP95 LYZ CAPN13 NTSR2 WDR72 FAM181A-AS1
NKX2-1 VHLL ACSM2B CEACAM6 LPIN1 SBK3 MS4A6E DSC3 RN7SL431P H1-4 OSBPL3 ZIC2 USP38 CCNE1 LINC00862 ODAM SYT3 PPARA CFAP97D1 WDR11-DT DAAM2 F11 CTCFL CLIC6 MOCOS
OSGIN1 H2AC11 FABP3 MYH7 EN2 NCMAP RPL22P18 TGM4 ACTG1P12 SLC6A14 DLGAP2-AS1 TTC22 CD177 LINC01235 ACACB KBTBD11 BLM ACTG1P21 PLIN2 FNDC5 RELT DMRT2 MUC15 SIX2 MMP3
ACSM2A LOC729654 RIIAD1 SCML2 FOXN4 SLC29A4 IRGC H2BC6 LINC01134 SLC34A2 CYP27C1 MFSD6L HK2 SNX25P1 FNDC10 DEFB1 DHRS7C GLULP1 ANKRD34B C1orf210 HES6 H4C8 IL34 CLDN3 LINC02610

Gene list: GTEx Muscle 20-29 vs 70-79
